GO term: spectrin binding
Species: Macaca mulatta
Database: Gene Ontology annotations
Description: Binding to spectrin, a protein that is the major constituent of the erythrocyte cytoskeletal network. It associates with band 4.1 (see band protein) and actin to form the cytoskeletal superstructure of the erythrocyte plasma membrane. It is composed of nonhomologous chains, alpha and beta, which aggregate side-to-side in an antiparallel fashion to form dimers, tetramers, and higher polymers.
Identifier: GO:0030507
Parent terms: is a cytoskeletal protein binding; is a protein-containing complex binding
Aspect: molecular function
Evidence codes: IBA biological aspect of ancestor; IEA electronic annotation

Genes annotated directly (1):
- ANK2 (ankyrin 2): enables, IBA; IEA

Genes annotated directly: enables, IEA (18):
SPTBN5, CAMSAP2, SLC26A5, CAMSAP3, PTPRC, DYNC1I1, CAMSAP1, DMTN, MYO10, SPTAN1, ADD2, USH1C, PTPRN, USH1G, EPB41L2, MYO7A, DCTN2, ANK1
